Transcription factor: ETV2 (ETS variant transcription factor 2)
Species: Homo sapiens
Database: ChEA3 tissue library, circulatory
Content: genes co-expressed with the factor in samples of this tissue

Co-expressed genes (300):
MOSPD3, ARMC7, ZDHHC12, NAA80, TMUB1, NDUFS8, ADAT3, MRPL38, ZNF580, CCDC106, TMEM86B, ZNF837, ATG4B, UBALD1, DGCR6L, ISOC2, RP11-81A22.5, SLC25A39, CPTP, PEX14, PPM1J, COMTD1, CFAP184, GLI4, SAMD10,
ZNF446, RBM42, ATP5F1D, BORCS8-MEF2B, MSRB1, SLC45A1, PPCDC, NAT14, SDHAF1, GPR137, CCDC124, HYAL3, PEX11G, BAD, PPP1R35, MRPL4, MAP1LC3A, INO80E, SHARPIN, CHMP6, ECE2, GPS1, C6orf136, NME4, BBLN,
WASH7P, MLST8, CLPP, GNB2, JMJD8, NUBP2, ATP6V0E2, MCAT, SIRT6, TMEM177, FAM174C, UNC119, GAS2L1, POLR2E, GFER, C1orf159, SSNA1, PMVK, EFNA3, FAM229A, JMJD7, FO538757.1, ABHD8, RTL8A, MPND,
ENKD1, MRPL12, IKBKG, COQ4, KPTN, ALDH4A1, SAC3D1, FAM131C, ESS2, PIERCE1, MCRIP1, R3HDM4, PRR7, CLDND2, DXO, NANOS3, TRADD, PXMP2, FIZ1, PUSL1, DECR2, CYSRT1, MRPS2, SYNGR2, RUSC1,
ZNF784, ZNHIT2, MRPS34, THAP4, BCAT2, RILP, VPS37D, FAAP20, MRPL28, STARD3, MIR1199, RELL2, SNORC, TEX264, TMEM161A, ZNF775, PORCN, TPRN, PAXX, ZGLP1, MTX1, ENDOG, ZNF653, CCDC22, RGS19,
SHKBP1, PSCA, SLX9, SPHK2, TRABD, MEN1, YJU2, OCEL1, ZNF428, TBC1D17, GAMT, PAOX, ASIC3, RNF208, CCDC183, TUBG2, FDX2, ANTKMT, REEP6, ZNF768, NDUFB11, FLYWCH2, ZNF628, RP11-34P13.15, CDK5,
TAB1, ABHD16B, SH2B2, NME3, KAT2A, TAFAZZIN, ALKBH6, CEP131, LRRC20, KLHL17, TMEM54, G6PC3, LRFN1, TSNAXIP1, LMTK3, SPINDOC, RP11-104G3.2, HCN3, PCSK4, ZNF524, FASTK, XKR8, PIN1, SH3GLB2, CFAP119,
ZFPL1, RITA1, UCN, RAC3, DDRGK1, SH3GL1P3, PIGZ, KIF12, ANKRD23, CHLSN, PTOV1, NTHL1, F12, SNRNP70, AURKAIP1, PAK4, QTRT1, SLC25A35, MTG1, CCDC61, MZT2B, COL11A2, APRT, MYG1, CNIH2,
PIP5KL1, LPAR2, DNTTIP1, ELFN2, SLC75A1, AC002398.9, AC112497.1, HINT2, UCK1, FDXR, SIX5, LRFN4, RPUSD3, RPUSD1, DNASE1L2, FKBPL, HCFC1R1, VPS28, GDF1, DPM2, OXLD1, IRF3, RNF126, SDF4, FRS3,
SMIM29, COPE, MACROD1, C1QTNF12, MVB12A, C1orf35, TCEA2, BRME1, CD320, TSEN34, NDUFAF8, NMRAL1, SCAMP3, USP21, TMEM222, ALKBH4, CCDC137, CDK3, RHOD, MAP2K2, FAM53A, KCTD17, TMEM160, TARBP2, RAB1B,
ACADS, DCXR, SIRT4, MAP7D1, TBC1D25, URM1, ACD, SLC39A3, CCHCR1, MYPOP, AC004951.5, ADISSP, ZBTB48, RFNG, RHOT2, RCE1, RASSF7, COASY, RP13-608F4.5, GPX1, RP4-669L17.8, WRAP73, SSR4P1, ROM1, TAF6L,
SLC66A2, ARF5, ZGPAT, TEPSIN, SARS2, NOC4L, NADK, THAP7, RHBDL1, PGLS, VPS9D1, SPATC1L, TRAPPC1, STUB1, IDH3G, SOX15, SLC61A1, SLC9A5, PLPPR3, ROGDI, URAHP, MIIP, ANO7, PAQR6, ABHD14B
